Organism: Mus musculus
Source: miEAA, GO Annotations indirect mature

microRNAs (14):
- mmu-miR-27a-3p
- mmu-miR-26a-5p
- mmu-miR-1a-3p
- mmu-miR-150-5p
- mmu-miR-503-5p
- mmu-miR-324-3p
- mmu-miR-133a-5p
- mmu-miR-124-3p
- mmu-miR-122-5p
- mmu-miR-133a-3p
- mmu-miR-125b-1-3p
- mmu-miR-15a-5p
- mmu-miR-451a
- mmu-let-7b-5p

microRNA set: dorsal aorta morphogenesis (GO:0035912)
